# ZNF700 (zinc finger protein 700)

Organism: Homo sapiens
Source: ChEA3 tissue library, urinary
Content: genes co-expressed with the factor in samples of this tissue

Co-expressed genes (300):
ZNF808 ZNF160 ZNF846 SPG11 ZNF440 ZNF439 TRIM38 ZNF799 ZNF443 ZNF561 RNF213 ZNF91 ZNF69 ZNF528 PARP4 RP11-507K12.1 VPS13C ZNF823 ZNF433 SLX4IP ZNF83 ZNF586 FAM111A AP000769.1 LPP
ZNF559-ZNF177 SMG1P1 RP5-1049G16.4 GSAP NF1 RP11-255H23.2 LNPEP ZNF836 RP11-420A21.1 SLC68A2P USP31 SCAF11 TBX3 ELK4 NCOA3 ZNF600 ACTR3C NFAT5 RAB11FIP1P1 ZNF682 BNIP3P8 BRAF IKZF2 RALGAPB CCSER1
SMG1 ZMYM2 RP11-22B10.3 ARFGEF3 VPS13B MLH3 BNIP3P26 CRIPTOP5 ZNF655 ADAM10 TET2 BNIP3P39 ZNF611 UVSSA ZNF493 SDR42E1 NDUFS5P1 RP11-488L18.4 MKLN1 ZNF43 RP11-8L18.3 ATF7IP FRY BNIP3P10 ZNF626
TBL1XR1 MARK3P1 RNF19A ACP6 ZNF441 CHD9 ZNF33A DGLUCY PSMD10P1 ZNF321P KMT2C ZNF737 ZNF525 ZNF33B RP1-315G1.1 ARFGEF1 ZNF320 FRYL SPDYE8 NPIPB5 AAK1 ZNF266 ZNF252P REL TP53INP1
NT5C2 ZNF442 ZNF671 ZNF559 RALGAPA2 RWDD4P1 ARID1B SP1 SPDYE16 SIDT1 POLR2J2 MCTP2 DENND2D POC1B PCGF3 DGKH PIGG SGPL1 ZNF217 VPS13D ZNF558 ZNF107 USP34 ADNP ZNF254
GSDMB RP11-731D1.3 OMG TIGD1 BLTP1 ADGB ZNF562 BICRAL RP11-629O1.3 AGO4 SYNRG ZNF141 SAMD12 SMG1P3 FER1L4 RP11-351O1.3 HLA-DQA1 RBL2 CTNND1 ATOSA AL590762.10 ZNF680 B4GALNT2 ZKSCAN1 TC2N
STAT2 NSD3 ZNF41 CTD-2331H12.5 NAIP GS1-165B14.2 LCOR RP11-162G10.1 BNIP3P42 IKBKB MINDY2 SCGB2B3P CMYA5 IPO5P1 WDR74 DDX3P1 GCNT4 KB-1562D12.2 ZNF75BP ARFGEF2 OXR1 KB-1562D12.3 RP11-22C11.1 LONP2 MAST4
FBXL4 APOL6 CDC42EP3P1 ARID2 DIP2C-AS1 TRIM4 RPL37P1 TANC2 ZNF662 ATP8B1 ARHGAP32 ZNF701 ZNF708 AHR CD46 OGA ZNF33BP1 ZNF292 CARINH FNTA RP11-332O19.2 DDX18P5 ETV6 ZNF641 HECTD2
ZNF587B ZNF436 NPIPB4 MRTFB ZNF552 HAS3 DDX3P2 AC007000.10 CTD-2062A1.2 ZNF577 ZNF417 ZNF93 RP11-274B21.1 ZNF280D NIPAL2 ARAP2 ZFC3H1 ZNF248 RP1-95L4.2 SOS1 GRHL2 ICA1 TSHZ2 BNIP3P25 VCPIP1
TRAK1 AC002366.3 EIF2AK2 SZT2 RP3-520B18.1 MAPK10 MARF1 RP11-474D14.2 FAT1 DNAAF9 ZMYND8 KARS1P1 AHSA2P ZNF816 CENPUP2 CYP4Z2P SPDYE10 SERINC5 RP11-220I1.4 RP11-705C15.2 GTF2I TMEM154 TRIM66 LY75 TMEM63A
RP11-351O1.4 DHRS2 ZDHHC20 RP11-74D7.1 INPP4B PPP1R11P2 AC008746.5 CTD-2381F24.1 RP11-1023L17.1 SORL1 SPDYE3 RP11-533K9.3 JMJD7-PLA2G4B BNIP3P24 PGAP1 PPFIBP2 PFN1P2 RP11-354B3.1 RP11-556O9.4 CYP19A1 OGT SLC23A2 ACOXL AVL9 SPIN3
PAN3 SLC38A2 ATF7IP2 RP4-620E11.4 IRAG2 BTBD16 PATJ ST3GAL5 BMP2KL MAP3K5 TRERF1 GNPTAB ANKMY1 LGALS8 AC006539.3 AKAP11 BAZ2B ZNF28 TP63 ADAD1P2 SHOC1 CTC-493P15.2 CFAP44 ZNF277 ZNF211
